Organism: Homo sapiens
Source: Enrichr library Rare Diseases AutoRIF ARCHS4 Predictions
Set type: genes associated with a disease
Resource: https://amp.pharm.mssm.edu/geneshot/

Genes (200):
ABCC1, ABL1, ACIN1, ACTN4, ACTR2, ADAR, ADIPOR2, AHCY, AKT1, ANKRD52, ANO6, AP3D1, APH1A, ARCN1, ARFGEF2, ARHGEF11, ATRN, ATXN1L, ATXN2L, ATXN7L3, BAG6, BLTP2, CAD, CALR, CANX,
CARM1, CCAR2, CD2AP, CDC42BPB, CEMIP2, CERS2, CERS3, CHD4, CLIC4, CLTC, CMTR1, CNOT1, CNOT12, CPSF7, CTNNA1, CTNND1, DAG1, DDB1, DDX42, DHX38, DHX9, DIAPH1, DIDO1, DNM2, DSC3,
DSP, EEF2, EIF3A, EIF3B, EIF4B, EIF4G1, ERF, ETF1, FADS2, FAM120A, FAM168B, FLNB, FUBP3, GANAB, GATAD2A, GCN1, GLUD1, GLYR1, GNB1, GPR107, GTF3C1, HCFC1, HDGF, HDLBP, HEATR1,
HIRA, HNRNPA3, HNRNPL, HNRNPU, HNRNPUL1, HTT, HUWE1, HYOU1, ICMT, IFFO2, IGF2R, ILF3, INCENP, IPO7, ISY1-RAB43, KDM3B, KDM5C, KHNYN, KHSRP, KIFC1, KPNB1, LARP1, LASP1, LMNB1, LMNB2,
LRPPRC, LRRC59, MINK1, MLEC, MOGS, MYH9, NACC1, NCAPD2, NDST1, NFE2L1, NOMO1, NOMO2, NOP9, NOTCH2, NUFIP2, NUP153, NUP205, NUP98, OSBP, P4HB, PANK3, PBX2, PDIA3, PDIA4, PDIA6,
PERP, PHRF1, PI4K2B, PLCB3, PLCG1, POLR2A, POM121, PRKDC, PRPF19, PRPF8, PRRC2A, PSMD3, PTBP1, PTPN11, RAB35, RAD23B, RALGAPB, RBM12, RCC2, RRBP1, SEC16A, SEC61A1, SENP3, SEPTIN9, SERBP1,
SLC38A2, SLC39A14, SLC39A7, SLC4A2, SLC7A1, SMARCD1, SMG5, SND1, SNRNP200, SP1, SREBF2, SRRM2, SSRP1, STK24, STRN, SUPT6H, SURF4, SZRD1, TAF15, TAOK2, TASOR2, TCF20, TJP2, TM9SF3, TM9SF4,
TMEM63B, TRAF7, TRAPPC10, TRIM25, TRIM28, TRIP12, TRRAP, U2AF2, UBE3C, UBP1, UBQLN1, UBR4, UBTF, UGGT1, UPF1, VCP, WDR1, WWC2, XPO1, XPOT, YBX1, ZC3H7B, ZDHHC20, ZDHHC5, ZFP91

Gene list: Inflammatory linear verrucous epidermal nevus
